Organism: Danio rerio
Source: ZFIN single-gene phenotypes, by affected structure or process
Aspect: biological process

Genes whose perturbation gives this phenotype (5):
- s1pr2 (sphingosine-1-phosphate receptor 2): (decreased occurrence) s1pr2<m93/m93> ZDB-PUB-150523-9
- sphk2 (sphingosine kinase 2): (decreased occurrence) sphk2<wcm2/wcm2> ZDB-PUB-150523-9
- gata5 (GATA binding protein 5): (disrupted) WT + CRISPR1-gata5 ZDB-PUB-130410-6; (disrupted) gata5<tm236a/tm236a> ZDB-PUB-130410-6
- hand2 (heart and neural crest derivatives expressed 2): (process quality) AB + MO2-hand2 ZDB-PUB-090720-3; (delayed) AB + MO2-hand2 ZDB-PUB-090720-3
- snai1b (snail family zinc finger 1b): (process quality) AB + MO1-snai1b ZDB-PUB-140513-279; (delayed) AB + MO1-snai1b ZDB-PUB-140513-279

Further genes annotated to more specific terms (15):
tdgf1, vegfaa, paf1, sox32, cemip2, ccn2a, robo1, rtf1, pdgfra, slit2, cdc73, spns2, ctr9, yap1, pbx4

Phenotype: cell migration to the midline involved in heart development
The orderly movement of a cell toward the midline that contributes to the progression of the heart over time.
Identifier: GO:0003318
Parent terms: is a cell migration involved in heart development
Child terms with annotated genes: cardioblast migration to the midline involved in heart rudiment formation (4); cardioblast migration to the midline involved in heart field formation (16)
